GO term: calcium:sodium antiporter activity involved in regulation of cardiac muscle cell membrane potential
Species: Homo sapiens
Database: Gene Ontology annotations
Description: Enables the transfer of a solute or solutes from one side of a membrane to the other according to the reaction: Ca2+(in) + Na+(out) = Ca2+(out) + Na+(in), which contributes to regulating the membrane potential of a cardiac muscle cell.
Identifier: GO:0086038
Parent terms: is a calcium:sodium antiporter activity
Aspect: molecular function
Evidence codes: IEA electronic annotation; ISS sequence or structural similarity

Genes annotated directly (1):
- SLC8B1 (solute carrier family 8 member B1): enables, ISS; IEA
